Organism: Homo sapiens
Source: Human Phenotype Ontology gene annotations

Genes with this phenotype in their diseases (5):
- CEP120 (centrosomal protein 120): short-rib thoracic dysplasia 13 with or without polydactyly (OMIM:616300)
- DYM (dymeclin): Dyggve-Melchior-Clausen disease (OMIM:223800); Smith-McCort dysplasia 1 (OMIM:607326)
- FIG4 (FIG4 phosphoinositide 5-phosphatase): Yunis-Varon syndrome (OMIM:216340)
- LMNA (lamin A/C): restrictive dermopathy 2 (OMIM:619793, 1/2)
- POLR3A (RNA polymerase III subunit A): Wiedemann-Rautenstrauch syndrome (OMIM:264090, 8/10)

Further genes annotated to more specific terms (49):
ALX1, BAZ1B, BRAF, BUD23, CHD7, CLIP2, CNOT1, COL11A1, DNAJC30, EIF4H, ELN, ERI1, FGFR1, FGFR2, FKBP6, GLI2, GTF2I, GTF2IRD1, GTF2IRD2, KRAS, LIMK1, MAP2K1, MAP2K2, METTL27, MTHFR,
NBAS, NCF1, NECTIN1, NOTCH2, OFD1, PEPD, POLR1B, POLR1C, POLR1D, PTCH1, RFC2, RUNX2, SEMA3E, SF3B2, SF3B4, SMOC1, STX1A, TBL2, TCOF1, TMEM270, TWIST2, VANGL2, VPS13B, VPS37D

Phenotype: Hypoplastic facial bones
Identifier: HP:0002692
Synonyms: Decreased size of facial bones; Decreased size of facial skeleton
Parent terms: is a Aplasia/Hypoplasia of facial bones
Child terms with annotated genes: Hypoplasia of the frontal bone (4); Hypoplasia of the premaxilla (3); Hypoplasia of the zygomatic bone (42)
